Organism: Homo sapiens
Source: Enrichr library Jensen COMPARTMENTS
Set type: proteins located in a subcellular compartment
Resource: http://compartments.jensenlab.org/

Genes (294):
ABCF2, ABRAXAS1, AC004041, AGGF1, AICDA, ANKRD30A, APEX1, APEX2, APTX, ARID4A, ARMC8, ASZ1, ATM, ATMIN, ATR, ATRIP, ATRX, BABAM1, BARD1, BATF, BLM, BRCA1, BRCA2, BRCC3, BRIP1,
CARD9, CASP5, CCNA2, CCNB1IP1, CDC25A, CDC6, CDHR3, CDK1, CDK2, CDKN1A, CDKN2A, CHEK1, CHEK2, CHMP7, CHTF18, CLDN9, CLSPN, CTBP1, CUL2, CUL5, CYP4X1, DAXX, DBR1, DCLRE1A, DCLRE1B,
DCTN4, DDB1, DDX49, DEFA6, DEPDC1B, DHX9, DMC1, DMRT2, DMTF1, DNA2, DNASE2, DPYD, DUSP16, ELF4, EME2, ENDOV, ERAL1, ERCC1, ERCC2, ERCC3, ERCC4, ERCC5, ERCC6, EXD2, EXO1,
FAM13A, FAM50A, FANCA, FANCC, FANCD2, FANCG, FANCL, FANCM, FCER1A, FEN1, GADD45A, GATA3, GGNBP2, GLI3, GRK4, GSDMB, H2AC18, H2AC20, H2AX, HLA-DQB1, HLA-DQB2, HMBOX1, HNRNPUL1, HTR1A, HUS1,
IARS1, IER5, IFIT5, IL13, IL13RA1, IL18R1, IL2RB, IL33, IL33R, IL4, IL4R, IL5, INPP4B, ITGA3, KAT5, KPNA1, KPNA2, KRR1, LIG4, LRRC32, LRRC41, LY6G6F, MAD1L1, MAP2K5, MBD4,
MCC, MCM8, MCM9, MDC1, MDM2, MDM4, MED10, MED21, MIA2, MIR1273C, MLH1, MLH3, MND1, MRC1, MRE11, MRNIP, MSH2, MSH3, MSH5, MSH6, MTBP, MUS81, MYC, NABP2, NBN,
NDRG3, NHEJ1, NKX3-1, NLRP5, NPAS1, NSMCE3, NTHL1, OGG1, ORC5, ORMDL1, ORMDL2, ORMDL3, PABPC4, PAICS, PAK6, PALB2, PARP1, PARP2, PIAS2, PIF1, PINX1, PML, PMS1, PMS2, POLD1,
POLD3, POLH, PRDM2, PRKDC, PRMT1, PSKH1, PTEN, PTPRE, PYGL, PYHIN1, RAB40C, RAD17, RAD18, RAD21, RAD23A, RAD50, RAD51, RAD51AP1, RAD51B, RAD51C, RAD51D, RAD52, RAD54B, RAD54L, RAD9A,
RASSF1, RBBP8, RBM5, RBX1, RECQL, RECQL5, REV3L, RGCC, RHOH, RINT1, RNF168, RNF8, RNPEP, RP5-964N17, RPA2, RPS6KA6, RXYLT1, SAP30BP, SDK1, SELENOI, SERPINH1, SETX, SIL1, SIRT1, SIRT2,
SKIC8, SLC22A4, SLC30A9, SLX4, SMARCA2, SMARCA4, SMARCAD1, SMC3, SP100, SPHAR, SPO11, SSBP2, STAT6, STK11, STN1, STX18, SULT1E1, SUMO2, TDP1, TDP2, TERF1, TERF2, TERT, THADA, TINF2,
TIPIN, TJAP1, TLX3, TM9SF2, TNFAIP8, TOP1, TOP2A, TOP2B, TOP3A, TOPBP1, TOX3, TP53, TP53BP1, TPH1, TPH2, TRIM24, TRIM28, TRIP13, TRT-TGT6, TTTY15, UBE2N, UIMC1, UNG, USP4, USP9Y,
VPS45, WDHD1, WRN, WT1-AS, XAB2, XPC, XRCC1, XRCC2, XRCC3, XRCC4, XRCC5, XRCC6, ZFP57, ZMYM3, ZMYND8, ZNF365, ZPBP2, ZW10, ZWILCH

Gene set: Mre11 complex
